# VEXAS syndrome

Organism: Caenorhabditis elegans
Source: Alliance of Genome Resources disease annotations
Evidence codes: IEA electronic annotation

A syndrome that is characterized by blood clots in veins, recurrent fevers, pulmonary abnormalities and vacuoles in myeloid cells and that has material basis in mutation in the UBA1 gene on chromosome Xp11.

Associated genes (1):
- uba-1 (E1 ubiquitin-activating enzyme): implicated via orthology, IEA based on UBA1 (Hsa)

Identifier: DOID:0080828
Synonyms: vacuoles, E1 enzyme, X-linked, autoinflammatory and somatic syndrome; VEXAS
Parent terms: is a X-linked monogenic disease; is a syndrome; is a autoimmune disease
